Organism: Homo sapiens
Source: GenCC gene-disease validity submissions

Genes (1):
- ZIC1 (Zic family zinc finger 1): moderate (autosomal dominant, Ambry Genetics); definitive (autosomal dominant, ClinGen) PMID:26340333 PMID:27884935; strong (autosomal dominant, Labcorp Genetics (formerly Invitae)) PMID:11756505 PMID:21307096; definitive (autosomal dominant, G2P) PMID:26340333; 2 more

Disease: craniosynostosis 6
Identifier: MONDO:0014705
